# response to arsenic-containing substance

Organism: Escherichia coli K-12
Source: Gene Ontology annotations
Aspect: biological process
Evidence codes: IBA biological aspect of ancestor; IDA direct assay; IEP expression pattern; IMP mutant phenotype

Any process that results in a change in state or activity of a cell or an organism (in terms of movement, secretion, enzyme production, gene expression, etc.) as a result of an arsenic stimulus from compounds containing arsenic, including arsenates, arsenites, and arsenides.

Genes annotated directly (3):
- arsC (arsenate reductase): acts upstream of or within, IEP PMID:7721697; IMP PMID:7721697; IEP PMID:7860609; IMP PMID:7860609 | involved in, IBA
- arsR (DNA-binding transcriptional repressor ArsR): acts upstream of or within, IDA PMID:7721697
- yfjU (putative arsenate reductase-like protein YfjU): involved in, IBA

Further genes annotated to more specific terms (1):
gshA

Identifier: GO:0046685
Synonyms: response to arsenic
Parent terms: is a response to chemical
Child terms with annotated genes: cellular response to arsenic-containing substance (1)
